# AC005789.11

Organism: Homo sapiens
Source: miEAA, NPInter mature

microRNAs (4):
hsa-miR-129-2-3p hsa-miR-129-5p hsa-miR-6866-3p hsa-miR-188-3p
